# RBAK (RB associated KRAB zinc finger)

Organism: Homo sapiens
Source: ChEA3 tissue library, fibroblast
Content: genes co-expressed with the factor in samples of this tissue

Co-expressed genes (300):
AC125634.1, ECHDC3, PPP1R3F, RP11-597K23.1, FABP5P2, SERBP1P5, VPS26AP1, PLCXD2, RAD51L3-RFFL, TRBJ2-2, SPTY2D1, MARK3P3, MARCHF3, TRBJ2-1, PPP4R2, KIF1B, AC110602.1, CREB1, CLDN20, WDFY3, ASH1L, MYCBP2, UNC93B6, UBR5, CH17-232I21.1,
RANBP2, ANKRD17, AKAP9, SMG1, MED13, RLIM, PGCKA1, B3GNT2, UBR1, CCNT2P1, USP32P2, RLF, CASTOR3P, FEM1B, HIGD1AP9, SLC35G2, AC019097.7, AC016577.1, PPP4R3A, TAOK1, GLUD1P5, TRBJ2-2P, MGA, HERC1, DYRK1A,
HOXA9, APC, HIGD1AP11, PHF3, RC3H2, RP11-546B8.1, RALGAPB, CLASP2, ZMYM2, ZC3H11A, NUFIP2, PHKA1, AKAP11, TCF20, RP1-190J20.2, MATR3, DST, AL355480.1, RP11-545E8.1, PANK3, MITD1, AC018892.3, RNF207, HELZ, GIGYF2,
DICER1, SF3B1, BIRC6, HECTD1, DYRK2, CHD8, PRP4K, NSD1, BTF3P6, MIB1, ZNF24, BLTP1, RBM26, PUM1, BRAF, HMGN1P8, ZDBF2, RALGAPA1, AFF4, CTD-2545M3.6, RBSN, SNRPGP8, SMG1P1, DDX17, SMAD4,
KDM5B, SMCHD1, FABP5P12, ACBD3, ZNF91, AP1G1, CLTC, UBE2V1P9, GDF11, ZNF780A, MORC3, ZNF736, KMT2A, CEP170, SECISBP2L, YTHDC1, SATB2, NBAS, UBE2HP1, SPG11, ARHGAP5, CEP85L, LRBA, DDX6, AC016549.1,
USP9X, BTAF1, ALMS1, SBF2, CBFB, TIAM1, ZNF329, RP11-162G10.1, BRWD1, NIPAL2, UTRN, KIDINS220, RBM12B, PTPN4, AP1B1P1, MIA3, AC073476.1, TRBC2, SNX30, WAC, NRSN1, WDR35, MED13L, JMY, RP4-675G8.3,
ZBTB37, PLPP7, HEATR5B, SYNE1, MPDZ, DIP2B, BOD1L1, NEDD4, PGAM1P7, ZNF776, HOMER1, RBM15, SLF2, KIF5C, TOPORS, PCM1, IFIT5, ZYG11B, TRIM9, GTPBP1, CREBZF, LMTK2, IBTK, TTC13, TRIP11,
SMIM35, UBE2FP3, ZFR, CHRNB3, RMND5A, SOCS5, RORA, TET2, UBXN7, KBTBD11, PCDHAC1, FAT3, EXOG, RBM12, ATF7IP, ZC3H6, ICE1, BPTF, RP11-249C24.12, STRN, XPR1, SPTBN1, BCL2L1, INPP4A, ZNF609,
FOCAD, AP3B1, ARFGEF1, NCOA1, HIVEP2, HUWE1, MYT1L, CSRNP3, GPRIN3, CELF1, KMT2C, AP000769.1, NCKAP1, ERCC6L2, PTK2, KLHDC10, KCTD16, AGTPBP1, CAB39, WDR48, OGA, CTC-512J12.6, SFPQ, CHD6, RP11-613H2.3,
SEPTIN3, NCAM2, JMJD6, CHD9, ZNF460, SCAF8, ZSCAN12, PPM1L, CEP120, AC068724.1, MIER3, MPP7, PCLO, EIF4B, PEG10, CREBRF, RP11-458F8.3, PCDHGA8, ROBO1, MTOR, TTBK1, PURB, KIF1A, ZNF264, RUFY3,
RPL23AP89, ATM, TOP2B, AOAH, ZRANB1, DCLK1, TSGA10, VPS13D, OR10Y1P, ACVR1B, CLCN4, PCNX1, NF1, EIF3KP1, DCUN1D2, GRK3, CRY2, GOLGA2P7, TASOR2, PTPN14, HIPK1, CEP350, NAP1L2, CCT6P4, PIK3R1,
ARL5B, TNKS, RP5-966M1.5, MYSM1, NRIP1, NCOA3, BACH1, MTX3, RP11-204M4.1, IGF1, SUPT20H, SETX, SP4, CH17-223I5.7, NBEA, CDK12, SMAD5, CCNT2, RP13-619I2.2, GAPVD1, SPAST, MAPK14, RB1CC1, DHX9, BUD31P1
